actin filament bundle assembly
Candidozyma auris, Gene Ontology annotations

The assembly of actin filament bundles; actin filaments are on the same axis but may be oriented with the same or opposite polarities and may be packed with different levels of tightness.

Identifier: GO:0051017
Parent terms: is a cellular component assembly; is a actin filament bundle organization
Child terms with annotated genes: parallel actin filament bundle assembly (1)
Aspect: biological process
Evidence codes: IEA electronic annotation

Genes annotated directly (1):
- B9J08_001432: acts upstream of or within, IEA

Further genes annotated to more specific terms (1):
- B9J08_000492
